OR4F29 (Homo sapiens): relations recorded in curated interaction databases

OR4F29 interacts with UBTFL1 (IntAct/BioGRID) [PMID 32296183].